rigid spine muscular dystrophy 1
Xenopus laevis, Alliance of Genome Resources disease annotations

A congenital muscular dystrophy characterized by intrasarcoplasmic aggregates of desmin resulting in spinal rigidity, abnormal posture (limitation of neck and trunk flexure), progressive scoliosis of the spine, early marked cervico-axial muscle weakness with relatively preserved strength and function of the extremities and progressive respiratory insufficiency that has material basis in homozygous or compound heterozygous mutation in the SEPN1 gene on chromosome 1p36.

Identifier: DOID:0110633
Synonyms: classic MMD; classic multiminicore disease; classic multiminicore myopathy; CMYP3; congenital muscular dystrophy, merosin positive with early spine rigidity; congenital muscular dystrophy with rigid spine
Parent terms: is a congenital muscular dystrophy; is a autosomal recessive disease; is a scoliosis
Evidence codes: IEA electronic annotation

Associated genes (2):
- selenon.L (selenoprotein N L homeolog): implicated via orthology, IEA based on SELENON (Hsa)
- selenon.S (selenoprotein N S homeolog): implicated via orthology, IEA based on SELENON (Hsa)
